# ZNF587 (zinc finger protein 587)

Organism: Homo sapiens
Source: ChEA3 tissue library, retina
Content: genes co-expressed with the factor in samples of this tissue

Co-expressed genes (300):
ZNF8, FAM227A, ZNF224, ZNF234, ZNF83, ZC3H12B, CARD8, CBFA2T2, ZNF529, ZNF431, ZNF814, DZANK1, ZNF320, AP000347.2, ZNF160, NCBP3, ZNF507, ZNF417, TMEM170A, ZNF549, FAM217B, ZNF154, ZNF551, TAF1, ZNF382,
LINC02210, ZNF841, ZNF343, ZNF776, ZNF558, ZNF548, RALGAPA2, SETD4, CRLF3, ZNF264, GRK3, ZNF813, ZNF284, ZNF226, BRWD3, NEXMIF, MCM8, ARMCX4, ZNF439, RAB11FIP1P1, ZNF334, ZNF567, RBM39, ZNF616, ZNF546,
ZNF528, ZNF765, ZNF419, ARPIN, LRRC74BNL, RBM41, ZFP30, TTLL9, SYNRG, THOC2, NBPF1, DPY19L3, HUNK, ZNF81, STARD9, PIK3C3, L3MBTL1, INTS6L, LRCH3, ZNF585A, MYSM1, CECR2, SOCS7, BCLAF3, PAXBP1,
ZNF624, ZNF221, ZNF397, TUBGCP4, ZFP14, GSDMB, ZNF100, RRN3P1, C21orf91, LRRC37B, ZNF430, S100PBP, ZNF530, ZNF793, NDUFAF5, CEP95, LLNLF-187D8.1, SMC1A, OGT, ZNF235, WSB1, GCNT1P1, ZNF70, SMG1, DNAAF9,
RIBC2, PHF6, NPIPB4, ZNF846, ZNF708, ZNF182, CRYZL1, IRGQ, AC024560.3, FBXL20, NFATC2IP, RGL4, TM2D3, PLCXD1, BMS1P1, ZNF649, STXBP4, ZNF714, ZNF347, ZNF527, SPRY3, NHS, ZNF766, WASH5P, MTND2P40,
ZNF587B, RUFY2, ZNF43, LTN1, SSH2, EIF4ENIF1, ZNF836, SLX4IP, ZNF266, POLI, ZNF286B, TTC28, RFX7, ZNF610, RALGAPB, ZNF28, SON, ZNF45, ZNF826P, ZNF570, CCP110, ZNF726, SPIN4, MSI2, ZNF840P,
ZNF568, ZNF674, DDX17, AC074141.3, HEMK2, ZNF37BP, ZNF69, PANK2, ZNF559, SMAD4, ARL10, UBXN7, PHF8, HERC2P9, TTC3, GGNBP2, ZNF283, ZMAT1, ICE2, ZNF225, GOLGA6L9, ZNF738, CEP43, CHRNA7, CSPG4P12,
ZNF493, SMYD4, ADNP, ZNF445, ZNF550, TAB3, RP11-437B10.1, RP11-258C19.4, GPR137C, PKNOX1, RSKR, POLR1HASP, ZNF285, ZNF663P, ZNF677, CCDC57, ZNF137P, ARK2C, YPEL1, WDR72, GDPD1, C17orf75, ZNF701, ZNF93, ZNF337,
ZNF711, SETD6, ZNF614, ZNF891, ATP7A, ATRX, ZIC3, SCAND2P, RNF115, SETD5, LRRC28, ZNF623, ZNF280C, ZNF749, ZCCHC8, ARIH1, KRABD4, MBTD1, KRABD5, MACROD2, ZNF605, CTD-2554C21.2, SFI1, PAXIP1, PAK1,
DOCK11, ZNF426, POGZ, CREB5, TRIM44, TUBE1, KIAA1755, ZNF562, CHD2, ZNF609, ZNF461, ZNF586, PCDH11X, ZNF253, MTCL2, ZNF260, RPAIN, CEP89, PEX26, GFOD2, KDM6A, YIPF6, ZSCAN29, AGO3, NPIPB5,
PHACTR4, CASK, SMIM17, SIRAL2, USP32P2, OSGEP, ZNF491, DEPDC5, GSK3B, NAIP, MSL1, PARP6, PCDH19, HMGN1, FRMD7, ZNF418, ZNF780A, IQCN, DUSP18, CYP2D6, MITD1, ASXL3, DYNC1LI2, MTCO3P43, RNPC3,
ITGB1BP2, ZCCHC18, ZNF573, IKZF4, ZNF333, ZNF737, PLEKHG2, TAOK1, DACH2, ZNF613, RP11-242D8.2, ZNF20, MSH5, USP41P, GABRQ, ZNF785, GREB1L, PIGA, RP3-449O17.1, ZMYM6, METTL16, HYDIN2, DET1, TP53BP1, KANSL1
